DLX3 (Homo sapiens): relations recorded in MSigDB transcription factor motif sets

DLX3 has its expression controlled by AR; EGR1; EGR2; EGR3; GATA3; GTF2A1; GTF2A2; LMO2; NF1; NFE2L1; NR3C1; PCBP1; RXRA; SMAD3; SP1; TP53; VDR.